Compound: GW554060X
Species: Homo sapiens
Database: Probes & Drugs

Targets (17):
- RPS6KA5 (ribosomal protein S6 kinase A5): biochemical pActivity 5.9
- SGK2 (serum/glucocorticoid regulated kinase 2): biochemical pActivity 5.6
- PRKACA (protein kinase cAMP-activated catalytic subunit alpha): biochemical pActivity 5.3
- PKN2 (protein kinase N2): biochemical pActivity 5.1
- CDK2 (cyclin dependent kinase 2): biochemical pActivity 5.8
- GSK3A (glycogen synthase kinase 3 alpha): inhibitor; biochemical pActivity 6.37
- FLT4 (fms related receptor tyrosine kinase 4): biochemical pActivity 5.3
- DYRK1A (dual specificity tyrosine phosphorylation regulated kinase 1A): biochemical pActivity 5.6
- BRSK1 (BR serine/threonine kinase 1): biochemical pActivity 5.0
- SLK (STE20 like kinase): biochemical pActivity 5.8
- CLK2 (CDC like kinase 2): biochemical pActivity 6.3
- CLK4 (CDC like kinase 4): biochemical pActivity 6.2
- GSK3B (glycogen synthase kinase 3 beta): inhibitor; biochemical pActivity 6.08
- CDK1 (cyclin dependent kinase 1): biochemical pActivity 6.1
- CDK5 (cyclin dependent kinase 5): biochemical pActivity 5.5
- KDR (kinase insert domain receptor): biochemical pActivity 5.1
- CSF1R (colony stimulating factor 1 receptor): biochemical pActivity 5.6
